Organism: Homo sapiens
Source: Harmonizome dataset GO Biological Process Annotations
Set type: biological process
Association: gene-biological process associations from curated gene annotations
Measurement: association by literature curation

Genes (13):
ACE, ACVRL1, APOD, ARHGAP6, BCAS3, DLC1, DMTN, ITGB1BP1, MMP14, PTEN, RCC2, SRC, THBS1

Gene list: negative regulation of cell junction assembly
Any process that stops, prevents or reduces the frequency, rate or extent of cell junction assembly. (Gene Ontology, GO_1901889)
Link: http://amigo.geneontology.org/amigo/term/GO:1901889
